Disease: trypanosomiasis
Species: Danio rerio
Database: Alliance of Genome Resources disease annotations
Description: A parasitic protozoa infectious disease that involves infection caused by parasitic protozoan of the genus Trypanosoma in animals and humans.
Identifier: DOID:10113
Synonyms: Trypanosomiases
Parent terms: is a parasitic protozoa infectious disease; is a Euglenozoa Infections
Child terms with annotated genes: sleeping sickness (8); Chagas disease (18)
Evidence codes: IEA electronic annotation

Associated genes (4):
- ada (adenosine deaminase): marker via orthology, IEA based on Ada (Rno)
- cxcl8a (C-X-C motif chemokine ligand 8a): marker via orthology, IEA based on CXCL8 (Hsa)
- cxcl8b.1 (C-X-C motif chemokine ligand 8b, tandem duplicate 1): marker via orthology, IEA based on CXCL8 (Hsa)
- cxcl8b.3 (C-X-C motif chemokine ligand 8b, tandem duplicate 3): marker via orthology, IEA based on CXCL8 (Hsa)

Further genes annotated to more specific terms (26):
- fosab (Fos proto-oncogene, AP-1 transcription factor subunit b)
- hcrt (hypocretin neuropeptide precursor)
- viml (vimentin like)
- mhc2dab (major histocompatibility complex class II DAB gene)
- pigb (phosphatidylinositol glycan anchor biosynthesis, class B)
- mhc2dbb (major histocompatibility complex class II DBB gene)
- ccl38.6 (chemokine (C-C motif) ligand 38, duplicate 6)
- ccl35.2 (chemokine (C-C motif) ligand 35, duplicate 2)
- chrm2b (cholinergic receptor, muscarinic 2b)
- f2 (coagulation factor II, thrombin)
- chrm2a (cholinergic receptor, muscarinic 2a)
- mhc2d8.45b1 (major histocompatibility complex class II d8.45b1)
- fosaa (Fos proto-oncogene, AP-1 transcription factor subunit a)
- soat1 (sterol O-acyltransferase 1)
- vim (vimentin)
- ccl35.1 (chemokine (C-C motif) ligand 35, duplicate 1)
- hspa4b (heat shock protein family A (Hsp70) member 4b)
- mhc2dcb (major histocompatibility complex class II DCB gene)
- ifng1 (interferon gamma 1)
- nos2b (nitric oxide synthase 2b, inducible)
- pmch (pro-melanin-concentrating hormone)
- pmchl (pro-melanin-concentrating hormone, like)
- nos2a (nitric oxide synthase 2a, inducible)
- hspa4a (heat shock protein family A (Hsp70) member 4a)
- mhc2dgb (major histocompatibility complex class II DGB gene)
- ccl38.1 (chemokine (C-C motif) ligand 38, duplicate 1)
